# Idiopathic Epilepsy

Organism: Homo sapiens
Source: Harmonizome dataset DisGeNET Gene-Disease Associations
Set type: disease
Association: gene-disease associations curated from genetic association studies
Measurement: genetic association by data aggregation from genome-wide association and other genetic association studies

disease cluster belonging to disease group neurological (Genetic Association Database)

Genes (28):
- ADAM23 (ADAM metallopeptidase domain 23)
- BRD2 (bromodomain containing 2)
- CASR (calcium sensing receptor)
- CHRNA4 (cholinergic receptor nicotinic alpha 4 subunit)
- CHRNB2 (cholinergic receptor nicotinic beta 2 subunit)
- CLCN1 (chloride voltage-gated channel 1)
- CLCN2 (chloride voltage-gated channel 2)
- EFHC1 (EF-hand domain containing 1)
- ENO2 (enolase 2)
- EPO (erythropoietin)
- GABRG3 (gamma-aminobutyric acid type A receptor subunit gamma3)
- HCN1 (hyperpolarization activated cyclic nucleotide gated potassium channel 1)
- IL1B (interleukin 1 beta)
- KCNQ1 (potassium voltage-gated channel subfamily Q member 1)
- KCNQ2 (potassium voltage-gated channel subfamily Q member 2)
- KCNQ3 (potassium voltage-gated channel subfamily Q member 3)
- LGI1 (leucine rich glioma inactivated 1)
- RARRES2 (retinoic acid receptor responder 2)
- RBFOX1 (RNA binding fox-1 homolog 1)
- RBFOX3 (RNA binding fox-1 homolog 3)
- SCN1A (sodium voltage-gated channel alpha subunit 1)
- SCN2B (sodium voltage-gated channel beta subunit 2)
- SCN5A (sodium voltage-gated channel alpha subunit 5)
- SYN1 (synapsin I)
- SYN2 (synapsin II)
- SYNGAP1 (synaptic Ras GTPase activating protein 1)
- TRIM39 (tripartite motif containing 39)
- VCP (valosin containing protein)

Link: https://www.disgenet.org/browser/0/1/0/C0391957
